germarium region 1
Drosophila melanogaster, FlyBase phenotype annotations (phenotypic class, or the anatomical structure affected)

Anterior region of the germarium where cysts start developing.

Identifier: FBbt:00004867
Parent terms: is a portion of tissue; is a female-specific anatomical entity; part of germarium
Child terms with annotated genes: germarium cap cell (11); female germline stem cell (85)

Genes whose perturbation gives this phenotype (5):
- pnut (peanut): pnut<rN498> (germline clone) PMID:10982405
- shg (shotgun): shg<1> PMID:33621481
- Su(H) (Suppressor of Hairless): Su(H)<del47> (somatic clone) PMID:17070683
- vas (vasa): vas<PH165> PMID:9521895
- wg (wingless): wg<hs.PN> PMID:8898240

Further genes annotated to more specific terms (89):
AdipoR, AGO1, ALiX, arm, asl, baf, ball, bam, bgcn, brat, BubR1, Caf1-55, CG10096, CG14545, CG17202, CG44249, chb, clu, CSN4, CSN5, CycB, Dad, dally, Dcr-1, Delta,
Diap1, dind, dpp, eff, eIF4A, enok, Exd2, fng, fzy, gbb, InR, Iswi, l(1)16Ff, l(2)gd1, lili, lin-28, loqs, Mad, Med, mir-278, mir-ban, Myt1, N, nanos, Nedd8,
neur, Nhe2, Ote, ovo, p53, Parg, Pcyt1, pelo, pie, pigs, piwi, pum, put, Pvf1, pyd, Rab11, RanBPM, RpS2, Rtel1, sax, scny, scu, Sfmbt, shn, shrb,
slmb, stwl, Su(var)2-1, Su(var)3-3, Sxl, tai, Tie, tj, tkv, trol, twin, udd, wcd, zpg
